Organism: Homo sapiens
Source: Harmonizome

## phosphatidylcholine 1-acylhydrolase activity
Catalysis of the reaction: phosphatidylcholine + H2O = 2-acylglycerophosphocholine + a carboxylate. (Gene Ontology, GO_0008970)
Genes: ABHD3, LIPG, PLA1A, PLAAT3

## beta-fructofuranosidase activity
Catalysis of the reaction: a fructofuranosylated fructofuranosyl acceptor + H2O = a non fructofuranosylated fructofuranosyl acceptor + a beta-D-fructofuranoside. (Gene Ontology, GO_0004564)
Genes: SI

## calmodulin-dependent cyclic-nucleotide phosphodiesterase activity
Catalysis of the reaction: nucleoside 3',5'-cyclic phosphate + H2O = nucleoside 5'-phosphate; catalytic activity is regulated by calmodulin. (Gene Ontology, GO_0004117)
Genes: PDE1A, PDE1B, PDE1C

## vitamin d response element binding
Interacting selectively and non-covalently with the vitamin D response element (VDRE), a short sequence with dyad symmetry found in the promoters of some of the cellular immediate-early genes, regulated by serum. (Gene Ontology, GO_0070644)
Genes: RXRA, TCF3, VDR

## arachidonate 12-lipoxygenase activity
Catalysis of the reaction: arachidonate + O(2) = (5Z,8Z,10E,12S,14Z)-12-hydroperoxyicosa-5,8,10,14-tetraenoate. (Gene Ontology, GO_0004052)
Genes: ALOX12, ALOX12B, ALOX15

## fructose-bisphosphate aldolase activity
Catalysis of the reaction: D-fructose 1,6-bisphosphate = glycerone phosphate + D-glyceraldehyde-3-phosphate. (Gene Ontology, GO_0004332)
Genes: ALDOA, ALDOB, ALDOC

## inositol-1,5-bisdiphosphate-2,3,4,6-tetrakisphosphate 5-diphosphatase activity
Catalysis of the reaction: 1,5-bisdiphosphoinositol-1D-myo-inositol 2,3,4,6-tetrakisphosphate + H2O = 1-diphospho-1D-myo-inositol 2,3,4,5,6-pentakisphosphate + phosphate + H+. (Gene Ontology, GO_0052847)
Genes: NUDT10, NUDT11, NUDT3, NUDT4

## adrenomedullin receptor binding
Interacting selectively and non-covalently with an adrenomedullin receptor. (Gene Ontology, GO_0031700)
Genes: ADM

## glutathione oxidoreductase activity
Catalysis of the reaction: protein-S-S-glutathione + glutathione-SH = protein-SH + glutathione-S-S-glutathione. (Gene Ontology, GO_0097573)
Genes: GLRX

## soluble nsf attachment protein activity
Interacting selectively and non-covalently with both N-ethylmaleimide-sensitive fusion protein (NSF) and a cis-SNARE complex (i.e. a SNARE complex in which all proteins are associated with the same membrane) and increasing the ATPase activity of NSF, thereby allowing ATP hydrolysis by NSF to disassemble the cis-SNARE complex. (Gene Ontology, GO_0005483)
Genes: NAPA, NAPB, NAPG

## hydroxymethylglutaryl-coa synthase activity
Catalysis of the reaction: acetoacetyl-CoA + acetyl-CoA + H(2)O = (S)-3-hydroxy-3-methylglutaryl-CoA + CoA + H(+). (Gene Ontology, GO_0004421)
Genes: HMGCS1, HMGCS2

## starch binding
Interacting selectively and non-covalently with starch. (Gene Ontology, GO_2001070)
Genes: GPCPD1, STBD1

## arachidonate 8(s)-lipoxygenase activity
Catalysis of the reaction: arachidonate + O(2) = (5Z,8S,9E,11Z,14Z)-8-hydroperoxyicosa-5,9,11,14-tetraenoate. (Gene Ontology, GO_0036403)
Genes: ALOX15B

## hydroxymethylbilane synthase activity
Catalysis of the reaction: H(2)O + 4 porphobilinogen = hydroxymethylbilane + 4 NH(4)(+). (Gene Ontology, GO_0004418)
Genes: HMBS

## glycogen synthase activity, transferring glucose-1-phosphate
Catalysis of the reaction: UDP-glucose + (1,4)-alpha-D-glucosyl(n) = UMP + (1,4)-alpha-D-glucosyl(n)-glucose-1-phosphate. (Gene Ontology, GO_0061547)
Genes: GYS1, GYS2

## 5'-flap endonuclease activity
Catalysis of the cleavage of a 5' flap structure in DNA, but not other DNA structures; processes the 5' ends of Okazaki fragments in lagging strand DNA synthesis. (Gene Ontology, GO_0017108)
Genes: DNA2, FAN1, FEN1, SLX4

## lipoate-protein ligase activity
Catalysis of the formation of carbon-nitrogen bonds between lipoate (5-(1,2-dithiolan-3-yl)pentanoate) and a protein. (Gene Ontology, GO_0016979)
Genes: LIAS

## pyrimidine nucleobase binding
Interacting selectively and non-covalently with a pyrimidine nucleobase, an organic nitrogenous base with a pyrimidine skeleton. (Gene Ontology, GO_0002061)
Genes: DPYS

## beta-mannosidase activity
Catalysis of the hydrolysis of terminal, non-reducing beta-D-mannose residues in beta-D-mannosides. (Gene Ontology, GO_0004567)
Genes: MANBA

## s-methylmethionine-homocysteine s-methyltransferase activity
Catalysis of the reaction: S-methyl-L-methionine + L-homocysteine = 2 L-methionine + H+. (Gene Ontology, GO_0061627)
Genes: BHMT2

## cysteine-s-conjugate n-acetyltransferase activity
Catalysis of the reaction: S-substituted L-cysteine + acetyl-CoA = S-substituted N-acetyl-L-cysteine + CoA + H(+). (Gene Ontology, GO_0047198)
Genes: NAT8

## acetylserotonin o-methyltransferase activity
Catalysis of the reaction: S-adenosyl-L-methionine + N-acetylserotonin = S-adenosyl-L-homocysteine + melatonin. Melatonin is also known as N-acetyl-5-methoxytryptamine. (Gene Ontology, GO_0017096)
Genes: ASMT

## tripeptidase activity
Catalysis of the hydrolysis of a tripeptide. (Gene Ontology, GO_0034701)
Genes: CNDP1, CNDP2

## aromatic-l-amino-acid decarboxylase activity
Catalysis of the reaction: L-amino acid + H+ = R-H + CO2. (Gene Ontology, GO_0004058)
Genes: DDC

## calcitriol receptor activity
Combining with calcitriol, the hormonally active form of vitamin D3, and transmitting the signal to the transcriptional machinery by interacting selectively and non-covalently with a specific DNA sequence in order to modulate transcription by RNA polymerase II. (Gene Ontology, GO_0008434)
Genes: VDR

## phosphatidylserine 1-acylhydrolase activity
Catalysis of the reaction: phosphatidylserine + H2O = 2-acyl-sn-glycero-3-phosphoserine + fatty acid. (Gene Ontology, GO_0052739)
Genes: ABHD3, PLAAT3

## diacylglycerol o-acyltransferase activity
Catalysis of the reaction: acyl-CoA + 1,2-diacylglycerol = CoA + triacylglycerol. (Gene Ontology, GO_0004144)
Genes: DGAT1, DGAT2, MOGAT1, MOGAT3

## sphinganine-1-phosphate aldolase activity
Catalysis of the reaction: sphinganine 1-phosphate = phosphoethanolamine + palmitaldehyde. (Gene Ontology, GO_0008117)
Genes: SGPL1

## 4-hydroxybenzoate nonaprenyltransferase activity
Catalysis of the reaction: p-hydroxybenzoate + solanesyl pyrophosphate = nonaprenyl-4-hydroxybenzoate + diphosphate. (Gene Ontology, GO_0047293)
Genes: COQ2

## ribose-5-phosphate isomerase activity
Catalysis of the reaction: D-ribose 5-phosphate = D-ribulose 5-phosphate. (Gene Ontology, GO_0004751)
Genes: RPIA


Collection: GO Molecular Function Annotations 2015
